VIP
Homo sapiens, Harmonizome dataset Pathway Commons Protein-Protein Interactions

vasoactive intestinal peptide. The protein encoded by this gene belongs to the glucagon family. It stimulates myocardial contractility, causes vasodilation, increases glycogenolysis, lowers arterial blood pressure and relaxes the smooth muscle of trachea, stomach and gall bladder. The protein also acts as an antimicrobial peptide with antibacterial and antifungal activity. Alternative splicing occurs at this locus and two transcript variants encoding distinct isoforms have been identified. [provided by RefSeq, Nov 2014] (NCBI Entrez Gene Database, 7432)

Link: http://www.ncbi.nlm.nih.gov/gene/7432
Set type: interacting protein
Association: protein-protein associations from low-throughput or high-throughput protein-protein interaction data
Measurement: association by data aggregation

Genes (10):
AVPR1A, DPP4, FAP, MEOX2, MEP1A, MME, PRICKLE1, UBQLN4, VIPR1, VIPR2
